positive regulation of cell-cell adhesion
Rattus norvegicus, Gene Ontology annotations

Any process that activates or increases the rate or extent of cell adhesion to another cell.

Identifier: GO:0022409
Synonyms: up regulation of cell-cell adhesion; up-regulation of cell-cell adhesion; upregulation of cell-cell adhesion
Parent terms: is a regulation of cell-cell adhesion; is a positive regulation of cell adhesion
Regulates: positively regulates cell-cell adhesion
Child terms with annotated genes: positive regulation of cell-cell adhesion mediated by integrin (8); positive regulation of homotypic cell-cell adhesion (19); positive regulation of heterotypic cell-cell adhesion (12); positive regulation of calcium-dependent cell-cell adhesion (1); positive regulation of calcium-independent cell-cell adhesion (1); positive regulation of leukocyte cell-cell adhesion (258); positive regulation of homophilic cell adhesion (1); positive regulation of cell-cell adhesion mediated by cadherin (9)
Aspect: biological process
Evidence codes: IBA biological aspect of ancestor; IDA direct assay; IEA electronic annotation; IMP mutant phenotype; ISO sequence orthology; ISS sequence or structural similarity

Genes annotated directly (9):
- Rnase10 (ribonuclease A family member 10): involved in, ISS; ISO
- Sox2 (SRY-box transcription factor 2): involved in, IMP PMID:20869108
- Wnt5a (Wnt family member 5A): involved in, IMP PMID:15327998
- Ccr5 (C-C motif chemokine receptor 5): involved in, IMP PMID:16622027
- Ywhag (tyrosine 3-monooxygenase/tryptophan 5-monooxygenase activation protein, gamma): involved in, ISS; IEA; ISO
- LOC100909977 (leukocyte surface antigen CD47-like): involved in, IEA; IBA
- Pde4d (phosphodiesterase 4D): involved in, IMP PMID:18073242
- Cd47 (Cd47 molecule): involved in, IEA; IBA; ISO
- Ccl2 (C-C motif chemokine ligand 2): involved in, IDA PMID:10225970

Genes annotated directly: involved in, IEA; ISO (4):
Nodal, Pkp1, Megf10, Pkp3

Genes annotated directly: acts upstream of or within, ISO (10):
Cd24, Cdh1, Itga6, Itgal, Kif26b, L1cam, Mex3b, Myo10, Rap1gap, Tbx18

Genes annotated directly: involved in, ISO (5):
Afdn, Cited2, Fstl3, Fut7, Magi1

Further genes annotated to more specific terms (286):
RT1-Bb, Il12a, Il1b, Il36b, Lilrb4, Il6, Cyld, RT1-Ba, Stat5b, Ank3, Zbtb16, Il4i1, Cd44, Traf6, Carmil2, Sirpa, Il21, Vnn1, Gp1ba, Sash3, Flot2, Jak2, Igfbp2, Sox4, Vtcn1,
Ikzf1, Xbp1, Lep, Ephb4, Tnfsf11, Klhl25, Rhoh, Thy1, Nck2, Pdcd1lg2, Lgals8, Il23a, Sox12, Ctsg, Has2, Tnfsf4, Nck1, Aif1, Fut4, 4930438A08Rikl, Smad7, Zap70, Irgm, Fbxo38, Ap3b1,
Nkap, Nfkbid, Cd80, Mir92a2, Nfkbiz, Piezo1, Skap1, Cd6, Epha4, Cd46, Ada, Card11, Cd274, Il6r, Sox13, Il2ra, Ephb6, Irak1, Pck1, Tnfrsf14, Il15, Havcr2, Sele, Efnb3, Capn1,
Prkcz, Il1rl2, Syk, Hspd1l1, Cd1d1, Tnfsf14, Lao1, Blm, Zbtb1, Lck, RT1-DMa, Dennd6a, Ifng, Efnb1, Rara, RT1-DMb, Fgg, Vwf, Pycard, Hspd1, Il23r, Itgb2, Vsir, Icos, Ptpru,
Bmp7, Foxo3, Xcl1, Cd74, Ap3d1, RT1-A2, ENSRNOG00000065699, RT1-CE16, Cd83, Emilin2, Mdk, Jak3, Socs1, Elane, Cd59b, Ihh, Ccl5, Hmgb1, Zmiz1, Ppp3ca, Ccr2, Tnfsf9, Plpp3, Cttn, Cd276,
Ep300, Adam19, Fadd, Zp4, Tnfrsf13c, Tgfbr2, Cd209d, Lgals1, Cd4, Efnb2, Rasgrp1, Rhoa, Nr5a2, Gcnt2, Ptafr, Il7, Tfrc, Bad, RT1-B, Htr2a, Dock8, Cd27, Podxl, Tjp1, Wnt3a,
Bcl10, Sart1, Ccl21, Cxcl13, Epo, Stat5a, Mir21, Runx1, Gli3, Dpp4, Alox15, Zbtb7b, RT1-M3-1, Il12rb1, Abl2, Malt1, Mir214, Tnf, Kat5, Fga, Icam1, Gpam, Opa1, Vcam1, Rag1,
Cd160, Gimap5, Nlrp3, Gpr65, Dhps, Nfat5, Ptpn22, Btn2a2, Il2, Igf1, Cav1, B2m, Igf2, Klhl22, F11r, Mir30b, Dusp10, Tyk2, Cd5, Il12b, Ccdc88b, Btnl2, Fcho1, Slc4a1, St3gal4,
Lef1, Coro1a, Abl1, Nckap1l, Slamf1, Ets1, Mmrn1, Brd2, Nr4a3, Lgals5, Il2rg, Sell, Cd86, Hlx, Zp3, Prkcq, Vav1, Anxa1, Ambra1, Dnaja3, Rela, Cd28, Plaur, RT1-Da, Itga4,
Ptpn23, Il4r, Cbfb, Il12rb2, Cd55, Ctnnb1, Spn, Shh, Gcnt1, Ripk2, Bcl6, Brd4, Foxp3, Tgfb1, Cx3cl1, Alox5, Tnfsf13b, Mir92a1, Icoslg, Pnp, Pawr, Pdpn, Prkaa1, Rasal3, Socs5,
Spta1, Selp, Shb, Cd81, Ager, Ccl19, Fgb, Hes1, Ptprc, Mir326, Gata3, Il7r, Il6st, Il1a, Ptk2, Bmi1, Runx3, Cyrib, Kifap3, Egr3, Il18, Chst4, Mfsd2b, Selenok, Chst2,
Ccr7, RT1-Ha, Adam8, Il4, Pik3r6, Cd3e, RT1-Db1, Adk, Jak1, Cd40lg, Slc7a1
